Organism: Homo sapiens
Source: Enrichr library DepMap WG CRISPR Screens Broad CellLines 2019
Set type: genes whose CRISPR knockout reduces the fitness of a cancer cell line
Resource: https://depmap.org/

Genes (341):
PIGH, DIDO1, PRP4K, H2BC3, NSUN4, RAD1, SMARCA5, ARPC2, HAPLN2, NDUFV2, KRTAP10-9, HEXIM1, LIAS, EED, SOX9, PDZK1IP1, CDX2, GATC, MRPL48, GADD45GIP1, MEAF6, NDUFB5, ABCG1, MTERF4, MINDY2,
COX10, RPL26L1, CKS1B, TRIT1, PNISR, DDN, ASNS, RAF1, IRS2, OR2A1, TWF1, SUZ12, KLF5, TADA1, VPS72, CTAGE9, WARS2, ACTR3, NDUFB9, VPS54, INO80B, CMIP, MRPS30, KIAA1143, KCTD10,
G3BP1, BRD8, OTX1, CEPT1, TFAP4, DDA1, ATP6V0D1, DNAJA1, GTF3C3, MRPS28, COQ7, ACAD9, PFAS, GPATCH1, CHKA, RRAGC, C8orf33, NSD1, KAT6A, H2BC15, C3orf38, NCOA6, MAP3K2, OGFR, RPS26,
IPO5, LIN54, SLC25A22, SLBP, NDUFA13, HNRNPA0, NDUFA9, BCL9L, UBE2Z, ATP5PO, MYL9, CEP68, KRAS, TIMMDC1, MRPL47, RBFA, WDR59, EIF4EBP1, GATAD2A, HOXA7, CSDE1, CAD, NAPRT, BET1, C16orf86,
ACACA, POLR1G, PSME3, BRAT1, EIF3J, LEMD2, CDK12, HNF1A, H2AC18, CNIH1, ZFTRAF1, NDUFA10, LIN52, ILK, LUC7L2, PRAMEF5, PSAT1, BCCIP, LENG1, NARS2, NDUFS8, COX4I1, MRM3, FOXRED1, CHLSN,
EFR3A, PMM2, OGDH, SREBF1, USE1, RAB10, BLM, GATD1, TTC7A, ASH2L, CLPS, STRA13, PIGM, NDUFAF4, TUSC2, NCOA5, RAB18, PLEKHN1, SHE, LYRM2, CALCB, AAAS, SATB2, TLCD1, ATIC,
COA6, NEK6, LSM10, OR3A3, CRAMP1, SPTSSA, EXOC2, CS, DDX39B, QRICH1, CDCA3, EPC1, SLC25A19, VCPIP1, PTAR1, DDX19B, TSC22D2, ADSS2, MTA2, PTMA, UPF3A, PRODH, WDR48, ATP5F1A, MRPS2,
CYB5R4, TUBB4B, SLC2A1, CCND2, SKIC2, STX4, TOX4, EIF2AK4, MPZL1, AMFR, MRPL37, RBM38, ACOT12, NXT1, GOLGA6L10, COQ5, NDUFB2, NDUFB3, SAMD4B, OPA1, ESPN, MSRB1, CDK4, DLD, C12orf56,
RPUSD4, PEF1, GCSH, ACTR5, CAND1, ANKRD11, UQCR10, ATP5PB, CR1L, TMEM242, CWF19L1, TYMS, KRTAP19-3, FDX1, TAF13, MRPL23, BET1L, MRPL58, ZBTB7A, H2BC21, EPC2, LIMS1, SCO1, RFFL, KMT5A,
RREB1, PRCC, RPL22L1, OR7G3, COX11, ADNP, BRPF1, HES6, FURIN, COPS9, MALSU1, GATB, KBTBD2, DARS2, CSH2, MRPL24, PI4KB, PGPEP1, KEAP1, MRPS18C, FASN, SET, FERMT1, PFDN4, TAF12,
MRM2, PAICS, NDUFAF1, ZNF638, WBP1L, CTNNB1, SLC38A2, RPUSD3, ADPRHL1, CENPP, NDUFS3, MRPL44, ATP2B1, ACLY, ABT1, COX19, CTU1, CASC3, NDUFC1, TMEM240, CENPU, KRTAP5-9, NDUFC2, TAF6L, SP2,
RBM15, KIF20A, SLC39A10, ADAT3, OST4, COX6A1, SGPP1, MRPL22, ZFR, OSBP, RPRD2, MRPL46, POLG, COA5, NIPBL, TBP, SLC9D1, NUP37, DET1, ASH1L, SNRPB2, ARID1A, MAPKAP1, PTTG1, OR1E2,
COG7, MRPL51, ASCL2, MTRF1L, ATP5PF, ZNF335, BOD1L1, SAP130, CLDN19, EAF1, NSRP1, GEMIN2, TVP23C, KMT2D, TIPRL, PTCD1, UCHL5, CDK13, DFFB, FPGS, STXBP3, FLII, COX18, TCF7L2, BRD2,
MTERF3, FBXO7, MEN1, PAXIP1, UAP1, ASF1B, FBXW11, TUBD1, CHTF18, TMEM82, NUP50, NDUFS1, CDV3, SLC35G6, TMEM97, DGKE

Gene set: HCC-56
